# malignant glioma

Organism: Homo sapiens
Source: Harmonizome dataset DISEASES Experimental Gene-Disease Association Evidence Scores
Set type: disease
Association: gene-disease associations by integrating evidence from experimental studies
Measurement: genetic association by data aggregation from genome-wide association and other genetic association studies

A cell type cancer that has_material_basis_in glial cells and is located_in brain or located_in spine. (Human Disease Ontology, DOID_3070)

Genes (13):
TERT, SHANK2, TNFRSF6B, PHLDB1, EGFR, CHST9, TNPO3, MTAP, SSBP2, CDKN2B, PTGER4, SMYD3, SLC8A1
